# hamartoma

Organism: Rattus norvegicus
Source: Rat Genome Database disease ontology annotations
Evidence codes: ISO sequence orthology

A benign neoplasm characterized by disorganized tissue formed by a mixture of cells native to a particular anatomical location.

Genes annotated directly (10):
- Atm (ATM serine/threonine kinase): ISO from ClinVar PMID:11606401
- Bmpr1a (bone morphogenetic protein receptor type 1A): ISO PMID:11536076
- C2cd3 (C2 domain containing 3 centriole elongation regulator): ISO from ClinVar PMID:25741868
- Cyp1a1 (cytochrome P450, family 1, subfamily a, polypeptide 1): ISO from CTD PMID:21998131
- Fgfr3 (fibroblast growth factor receptor 3): ISO from ClinVar PMID:10053006
- Flcn (folliculin): ISO from CTD PMID:12204536
- Hmga2 (high mobility group AT-hook 2): ISO PMID:8954805
- Mif (macrophage migration inhibitory factor): ISO PMID:18074864
- Nf2 (NF2, moesin-ezrin-radixin like (MERLIN) tumor suppressor): ISO from ClinVar PMID:25741868
- Tsc2 (TSC complex subunit 2): ISO from ClinVar PMID:10205261

Further genes annotated to more specific terms (26):
Actb, Akt1, Bmp4, Egfr, Eif4ebp1, Fgfr2, Flna, Gli2, Gli3, Ifng, Klln, Mapre2, Mmp9, Pi4ka, Pik3ca, Pten, Robo3, Sdhb, Sdhd, Sec23b, Smo, Tgfbr2, Tsc1, Tubb5, Vhl,
Wdpcp

Identifier: DOID:3462
Synonyms: hamartomas; hamartomatous polyp
Parent terms: is a benign neoplasm
Child terms with annotated genes: hamartoma syndrome (20); congenital heart defects, hamartomas of tongue, and polysyndactyly (1); multiple benign circumferential skin creases on limbs (2); smooth muscle hamartoma (1); Pallister-Hall-like Syndrome (2); Pallister-Hall syndrome (2)
